tRNA dihydrouridine synthesis
Pseudomonas aeruginosa PAO1, Gene Ontology annotations

The process whereby a uridine in a transfer RNA is converted to dihydrouridine.

Identifier: GO:0002943
Parent terms: is a tRNA modification
Aspect: biological process
Evidence codes: IBA biological aspect of ancestor; IEA electronic annotation

Genes annotated directly (3):
- PA2795 (tRNA-dihydrouridine synthase A): involved in, IEA; IBA
- PA4852 (hypothetical protein): involved in, IEA
- PA3129 (tRNA-dihydrouridine synthase C): involved in, IEA
